# extracellular matrix structural constituent conferring tensile strength

Organism: Danio rerio
Source: Gene Ontology annotations
Aspect: molecular function
Evidence codes: IBA biological aspect of ancestor

A constituent of the extracellular matrix that enables the matrix to resist longitudinal stress.

Genes annotated directly: enables, IBA (27):
- emid1 (EMI domain containing 1)
- col11a1a (collagen, type XI, alpha 1a)
- col8a2 (collagen, type VIII, alpha 2)
- col5a3b (collagen, type V, alpha 3b)
- col16a1 (collagen, type XVI, alpha 1)
- col9a3 (collagen, type IX, alpha 3)
- col17a1b (collagen, type XVII, alpha 1b)
- col15a1b (collagen, type XV, alpha 1b)
- col17a1a (collagen, type XVII, alpha 1a)
- col10a1a (collagen, type X, alpha 1a)
- col28a2a (collagen, type XXVIII, alpha 2a)
- si:ch211-196i2.1 (si:ch211-196i2.1)
- si:dkey-21p1.3 (si:dkey-21p1.3)
- col4a1 (collagen, type IV, alpha 1)
- col4a2 (collagen, type IV, alpha 2)
- zmp:0000000760 (zmp:0000000760)
- col27a1b (collagen, type XXVII, alpha 1b)
- col8a1b (collagen, type VIII, alpha 1b)
- col5a2b (collagen, type V, alpha 2b)
- col26a1 (collagen, type XXVI, alpha 1)
- scara3 (scavenger receptor class A, member 3)
- col18a1a (collagen type XVIII alpha 1 chain a)
- col9a1b (collagen, type IX, alpha 1b)
- col5a2a (collagen, type V, alpha 2a)
- col4a4 (collagen, type IV, alpha 4)
- col9a2 (collagen type IX alpha 2 chain)
- col27a1a (collagen, type XXVII, alpha 1a)

Identifier: GO:0030020
Parent terms: is a extracellular matrix structural constituent
